Organism: Homo sapiens
Source: Harmonizome dataset DisGeNET Gene-Disease Associations
Set type: disease
Association: gene-disease associations curated from genetic association studies
Measurement: genetic association by data aggregation from genome-wide association and other genetic association studies

Genes (519):
ABCB1, ABCB7, ABL1, ACAT1, ACOT7, ACOX1, ACTB, ACTBL2, ACTG1, ACTG2, ADA2, ADAM17, ADAMTS1, ADGRE2, ADGRE5, ADM, ADORA2B, ADRB2, ADRM1, AGRN, AHR, AKAP13, AKT1, ALB, ALDH1A1,
ALDH1A3, ALK, ANGPT2, ANTXR1, ANXA13, APC, APEX1, AR, ARHGEF5, ASPH, ATF3, ATN1, B2M, BAG2, BAX, BBC3, BCAR1, BCHE, BCL2, BMF, BMI1, BMP10, BMP2, BMP7, BRAF,
BRCA1, BRCA2, BRD4, BRMS1, BSG, BST2, BUD31, CA9, CAMP, CAP1, CASR, CAV1, CAVIN2, CAVIN3, CBR1, CBX1, CBX5, CCL2, CCL20, CCN1, CCND1, CCNE1, CCR5, CCR7, CD163,
CD1D, CD200, CD274, CD40LG, CD44, CD47, CD68, CD80, CD82, CDA, CDC25A, CDH1, CDH11, CDH5, CDK1, CDK3, CDK4, CDK6, CDK9, CDKN2A, CEACAM1, CEACAM3, CEACAM5, CEACAM7, CEBPA,
CEBPB, CETN2, CHEK2, CHPT1, CHUK, CITED2, CLDN3, COL11A2, COL17A1, COL18A1, COMMD3-BMI1, CREB3, CREB3L1, CRP, CSF1R, CSF2, CSF3, CSN2, CSPG4, CST6, CTBP1, CTCFL, CTLA4, CTSB, CTSK,
CTSL, CXCL1, CXCL12, CXCL8, CXCR1, CXCR3, CXCR4, CYP19A1, CYP1A1, CYP2D6, DCN, DCTN4, DDX3X, DHDDS, DPYD, DRD2, DUSP14, E2F1, ECD, EDN1, EGF, EGFR, EIF4E, EIF4G1, ELK3,
ENG, ENPP2, EPAS1, EPCAM, EPHB1, ERBB2, ERBB3, ERBB4, ERCC4, ERRFI1, ESR1, ESR2, ETS1, EZH2, F2RL1, F5, FABP4, FASN, FBXO4, FBXW7, FCGR2B, FCGR3A, FCGR3B, FES, FGFR1,
FGFR2, FHL5, FN1, FOLH1, FOSL1, FOXA1, FOXC1, FOXM1, FOXP3, FOXQ1, FSCN1, FST, GATA3, GCNT2, GDF2, GIT1, GJA1, GLI1, GLI2, GPNMB, GPT, GRPR, GSTK1, GSTM1, GSTP1,
GSTT1, GTF2H1, HACD1, HCRT, HDAC1, HDAC3, HDC, HEXIM1, HGF, HIF1A, HLA-DRB1, HMGA1, HMGA2, HMGB1, HOXC10, HPGDS, HPSE, HSD17B6, HSF1, HSPA1A, HSPB1, HSPB2, HSPB3, IBSP, ICAM1,
ID1, IDO1, IFIT3, IFNG, IGF1, IGF1R, IGFN1, IKBKB, IL10, IL11, IL13, IL13RA2, IL1A, IL1B, IL2, IL2RG, IL6, ILK, IMPACT, INPP4B, INSR, ITCH, ITGA6, ITGB1, ITK,
JAG2, JPT1, JUNB, KCNMA1, KDR, KHDRBS1, KISS1, KLF17, KLK4, KLK6, KRAS, KRT16, KRT18, KRT19, KRT20, LBR, LCN1, LDHA, LDLRAP1, LEP, LGALS7, LGALS7B, LIAT1, LILRB1, LIMS1,
LIN28A, LIPE, LMLN, LNPEP, LOX, LOXL2, LPAR1, LY6K, MAOB, MAP3K7, MAPT, MAT1A, MB, MDM2, MDM4, MECOM, MET, MMP1, MMP11, MMP13, MMP17, MMP2, MMP9, MMRN1, MOSPD2,
MPO, MSMB, MST1, MSX2, MT-CO2, MT1E, MTDH, MTOR, MTTP, MUC1, MUC16, MUCL1, MYC, NABP2, NBN, NCOA4, NECTIN4, NES, NET1, NEU1, NEURL1, NF2, NFATC2, NFKB1, NISCH,
NLRP12, NME1, NNAT, NOC2L, NOP53, NOS3, NOTCH1, NR1I2, NR2C2, NR3C1, NR3C2, NRAS, NRP1, NT5C2, NT5E, NTN1, NTRK3, NUP62, OSM, P2RY2, P4HB, PADI1, PAEP, PAK2, PAK4,
PALB2, PANX1, PARP1, PARP3, PARVA, PC, PCDH7, PCNA, PDCD1, PDGFRB, PEBP1, PFKFB3, PFKFB4, PFN1, PGF, PGP, PGR, PIK3CA, PIK3CB, PIK3CD, PIK3CG, PIK3R1, PIMREG, PIP, PLAT,
PLAU, PLD2, PLG, PLIN1, PLK1, PML, POLD1, POTEM, PRDX1, PRDX2, PRKCA, PRKCB, PRL, PRLR, PROM1, PROX1, PRRT2, PSG2, PSMD14, PSME3, PTEN, PTGFR, PTGS2, PTH, PTH1R,
PTHLH, PTK2, PTPRC, PTPRF, PTPRU, PTTG1, PTX3, RAC1, RALA, RARB, RASSF1, RB1, REG1A, RELA, RET, RHOB, RHOBTB2, RHOC, RORC, RPL36A, RRM1, RRM2, RSU1, RUNX1, RUNX2,
S100A4, SASH1, SCD, SCGB2A2, SCO2, SCRT1, SDCBP, SELP, SERPINA3, SERPINB6, SETD2, SIPA1, SLC16A3, SLC16A4, SLC22A3, SLC25A3, SLC29A1, SLC39A10, SLC39A6, SLC3A2, SLC52A1, SLC6A2, SLC9A1, SLCO6A1, SMAD2,
SMAD3, SMARCAD1, SMG1, SMUG1, SNAI1, SNAI2, SNAP25, SORBS1, SOX10, SOX17, SOX4, SPAM1, SPARC, SPDEF, SPP1, SQSTM1, SRC, SSBP1, SSTR2, ST8SIA4, STAT3, STAT6, STIM2, STIP1, STK11,
STMN1, TAT, TBC1D9, TBX3, TERT, TFF3, TGFB1, TIE1, TIMP1, TIMP3, TK1, TLR1, TLR2, TLR4, TMPRSS13, TNC, TNF, TNFRSF1A, TNFSF10, TOP1, TP53, TRIM59, TRPC5, TSLP, TUBB3,
TWIST1, TYMP, TYMS, TYROBP, UBE2D3, UBL5, UGT1A1, VCAM1, VDR, VEGFA, VIM, VPS51, VRK1, WASF2, XRCC1, XRCC3, YY1, ZNF143, ZNF35

Gene set: Carcinoma Breast
Link: https://www.disgenet.org/browser/0/1/0/C0278485
